# ARTICAINE HYDROCHLORIDE

Organism: Homo sapiens
Source: DGIdb

Targets (10):
- SCN10A (sodium voltage-gated channel alpha subunit 10): blocker; ChEMBL
- SCN11A (sodium voltage-gated channel alpha subunit 11): blocker; ChEMBL
- SCN1A (sodium voltage-gated channel alpha subunit 1): blocker; ChEMBL
- SCN2A (sodium voltage-gated channel alpha subunit 2): blocker; ChEMBL
- SCN3A (sodium voltage-gated channel alpha subunit 3): blocker; ChEMBL
- SCN4A (sodium voltage-gated channel alpha subunit 4): blocker; ChEMBL
- SCN5A (sodium voltage-gated channel alpha subunit 5): blocker; ChEMBL
- SCN7A (sodium voltage-gated channel alpha subunit 7): blocker; ChEMBL
- SCN8A (sodium voltage-gated channel alpha subunit 8): blocker; ChEMBL
- SCN9A (sodium voltage-gated channel alpha subunit 9): blocker; ChEMBL
